Factor: ZNF280C (zinc finger protein 280C)
Species: Homo sapiens
Database: GTRD 20.06
Method: at least one ChIP-seq meta-cluster of the factor in the promoter, -1000 to +100 bp from the transcription start site

Bound genes (2):
- APOBEC3D (apolipoprotein B mRNA editing enzyme catalytic subunit 3D)
- SLC15A1 (solute carrier family 15 member 1)
